Organism: Mus musculus
Source: SMPDB, Enrichment Map gene sets
Note: members projected from human orthologs

Genes (4):
Gpi1, Gusb, Hk1, Ugt8a

Pathway: Glycogenosis, Type IV. Amylopectinosis, Anderson Disease
Identifier: SMP0120618
